# gamma-aminobutyric acid signaling pathway (GO:0007214)

Organism: Homo sapiens
Source: miEAA, GO Annotations indirect mature

microRNAs (311):
hsa-miR-5580-3p, hsa-miR-548d-3p, hsa-miR-3177-5p, hsa-miR-302c-5p, hsa-miR-374b-5p, hsa-miR-3612, hsa-miR-374a-5p, hsa-miR-943, hsa-let-7b-3p, hsa-miR-17-5p, hsa-miR-4795-3p, hsa-miR-873-3p, hsa-miR-362-3p, hsa-miR-6832-5p, hsa-miR-548am-3p, hsa-miR-1343-5p, hsa-miR-6867-5p, hsa-miR-548x-3p, hsa-miR-34b-5p, hsa-miR-7150, hsa-miR-3926, hsa-miR-4328, hsa-miR-3180, hsa-miR-205-3p, hsa-miR-5197-5p,
hsa-miR-222-5p, hsa-miR-124-3p, hsa-miR-141-5p, hsa-miR-374a-3p, hsa-miR-6790-5p, hsa-miR-4264, hsa-miR-4423-3p, hsa-miR-335-5p, hsa-miR-125b-5p, hsa-miR-3659, hsa-let-7c-5p, hsa-miR-663a, hsa-miR-548au-3p, hsa-miR-211-3p, hsa-miR-3678-3p, hsa-miR-6715b-5p, hsa-miR-6511a-5p, hsa-miR-1-3p, hsa-miR-548ap-3p, hsa-miR-583, hsa-miR-218-5p, hsa-miR-3960, hsa-miR-552-3p, hsa-miR-1470, hsa-miR-4795-5p,
hsa-miR-3646, hsa-miR-3120-5p, hsa-miR-483-5p, hsa-miR-6808-5p, hsa-miR-103a-3p, hsa-miR-548ae-3p, hsa-miR-6862-3p, hsa-miR-7159-3p, hsa-miR-6818-5p, hsa-miR-6889-5p, hsa-miR-3156-3p, hsa-miR-5003-3p, hsa-miR-382-3p, hsa-miR-6792-3p, hsa-miR-548h-3p, hsa-miR-1260a, hsa-miR-650, hsa-miR-676-3p, hsa-miR-30e-3p, hsa-miR-6873-3p, hsa-miR-4797-3p, hsa-miR-6758-3p, hsa-miR-34c-5p, hsa-miR-6875-5p, hsa-miR-4747-3p,
hsa-miR-1303, hsa-miR-4755-3p, hsa-miR-3680-3p, hsa-miR-3187-3p, hsa-miR-26b-5p, hsa-miR-6124, hsa-miR-4781-3p, hsa-miR-567, hsa-miR-4420, hsa-miR-222-3p, hsa-miR-181b-2-3p, hsa-miR-4435, hsa-miR-548aq-3p, hsa-miR-6888-3p, hsa-miR-188-3p, hsa-miR-3150b-3p, hsa-miR-3679-3p, hsa-miR-6809-3p, hsa-miR-507, hsa-miR-3672, hsa-miR-107, hsa-miR-26a-1-3p, hsa-miR-2467-3p, hsa-miR-30b-5p, hsa-miR-1250-3p,
hsa-miR-3196, hsa-miR-4269, hsa-miR-7110-3p, hsa-miR-1238-5p, hsa-miR-511-3p, hsa-miR-765, hsa-miR-6772-5p, hsa-miR-6833-3p, hsa-miR-4697-5p, hsa-miR-450b-5p, hsa-miR-411-5p, hsa-miR-4667-3p, hsa-miR-939-5p, hsa-miR-4659a-3p, hsa-miR-3148, hsa-miR-3529-3p, hsa-miR-6817-3p, hsa-miR-3164, hsa-miR-20a-5p, hsa-miR-134-5p, hsa-miR-6849-3p, hsa-miR-1251-3p, hsa-miR-126-5p, hsa-miR-4528, hsa-miR-4698,
hsa-miR-6515-3p, hsa-miR-6787-5p, hsa-miR-4706, hsa-miR-92b-5p, hsa-miR-34a-5p, hsa-miR-1266-5p, hsa-miR-940, hsa-miR-3118, hsa-miR-4743-3p, hsa-miR-4749-5p, hsa-miR-6749-3p, hsa-miR-5582-3p, hsa-miR-885-3p, hsa-miR-8063, hsa-miR-8068, hsa-miR-877-3p, hsa-miR-6816-5p, hsa-miR-3924, hsa-miR-654-3p, hsa-miR-96-5p, hsa-miR-4438, hsa-miR-500a-5p, hsa-miR-7154-3p, hsa-miR-4778-3p, hsa-miR-3937,
hsa-miR-524-5p, hsa-miR-4758-5p, hsa-miR-4768-5p, hsa-miR-1236-3p, hsa-miR-203a-3p, hsa-miR-4488, hsa-miR-588, hsa-miR-3180-3p, hsa-miR-449c-5p, hsa-miR-30a-3p, hsa-miR-30e-5p, hsa-miR-3140-5p, hsa-miR-378a-5p, hsa-miR-4635, hsa-miR-298, hsa-let-7g-3p, hsa-miR-6760-3p, hsa-miR-574-5p, hsa-miR-30a-5p, hsa-miR-922, hsa-miR-6515-5p, hsa-miR-190a-3p, hsa-miR-766-5p, hsa-miR-1208, hsa-miR-603,
hsa-miR-26a-2-3p, hsa-miR-6875-3p, hsa-miR-1185-2-3p, hsa-miR-520d-5p, hsa-miR-1238-3p, hsa-let-7a-2-3p, hsa-miR-3121-3p, hsa-miR-548s, hsa-miR-183-3p, hsa-miR-545-5p, hsa-miR-8081, hsa-miR-449b-5p, hsa-miR-548aj-3p, hsa-miR-4443, hsa-miR-5584-5p, hsa-miR-6864-3p, hsa-miR-4530, hsa-miR-153-5p, hsa-miR-4778-5p, hsa-miR-6511a-3p, hsa-miR-4719, hsa-miR-3065-5p, hsa-miR-4441, hsa-miR-193b-5p, hsa-miR-3915,
hsa-miR-653-3p, hsa-miR-6784-3p, hsa-miR-8072, hsa-let-7f-1-3p, hsa-miR-3163, hsa-miR-335-3p, hsa-miR-6777-3p, hsa-miR-138-5p, hsa-miR-548j-3p, hsa-miR-4691-3p, hsa-miR-455-3p, hsa-miR-6777-5p, hsa-miR-8485, hsa-miR-24-3p, hsa-miR-4446-5p, hsa-miR-4784, hsa-miR-1260b, hsa-miR-136-5p, hsa-miR-31-3p, hsa-miR-1273h-3p, hsa-miR-4659b-3p, hsa-miR-297, hsa-miR-92b-3p, hsa-miR-519d-3p, hsa-miR-100-3p,
hsa-miR-30c-5p, hsa-miR-98-3p, hsa-miR-6131, hsa-miR-6792-5p, hsa-miR-5586-3p, hsa-miR-599, hsa-miR-4503, hsa-miR-2355-3p, hsa-miR-144-5p, hsa-miR-4524b-3p, hsa-miR-5692a, hsa-miR-670-3p, hsa-miR-424-3p, hsa-let-7a-3p, hsa-miR-4284, hsa-miR-4703-3p, hsa-miR-935, hsa-miR-4691-5p, hsa-miR-6802-3p, hsa-miR-6820-3p, hsa-miR-3663-5p, hsa-miR-6894-5p, hsa-miR-552-5p, hsa-miR-1908-5p, hsa-miR-181b-3p,
hsa-miR-6511b-3p, hsa-miR-4452, hsa-miR-20b-5p, hsa-miR-4789-5p, hsa-miR-3928-3p, hsa-miR-5011-5p, hsa-miR-4307, hsa-miR-6731-3p, hsa-miR-148b-3p, hsa-miR-4270, hsa-miR-2682-5p, hsa-miR-6090, hsa-miR-557, hsa-miR-548aa, hsa-miR-93-5p, hsa-miR-548ac, hsa-miR-7151-3p, hsa-miR-98-5p, hsa-miR-3622a-5p, hsa-miR-329-3p, hsa-miR-1237-5p, hsa-miR-197-3p, hsa-miR-1271-5p, hsa-miR-548ah-3p, hsa-miR-4469,
hsa-miR-6893-5p, hsa-miR-30d-5p, hsa-miR-4482-3p, hsa-let-7f-2-3p, hsa-miR-6504-3p, hsa-miR-548z, hsa-miR-4716-5p, hsa-miR-136-3p, hsa-miR-892a, hsa-miR-182-5p, hsa-miR-1185-1-3p, hsa-miR-548t-3p, hsa-miR-4518, hsa-miR-6754-5p, hsa-miR-548bb-3p, hsa-miR-497-3p, hsa-miR-129-5p, hsa-miR-627-3p, hsa-miR-16-5p, hsa-miR-4790-3p, hsa-miR-1224-3p, hsa-miR-30d-3p, hsa-miR-4658, hsa-miR-3126-5p, hsa-miR-7847-3p,
hsa-miR-5008-5p, hsa-miR-106b-5p, hsa-miR-1910-3p, hsa-miR-3941, hsa-miR-625-5p, hsa-miR-449a, hsa-miR-6873-5p, hsa-miR-6516-5p, hsa-miR-4639-3p, hsa-miR-4329, hsa-miR-4701-5p
